Organism: Homo sapiens
Source: miEAA, NPInter mature

microRNAs (7):
- hsa-miR-1302
- hsa-miR-183-3p
- hsa-miR-1976
- hsa-miR-409-3p
- hsa-miR-4284
- hsa-miR-4298
- hsa-miR-541-3p

microRNA set: ISY1
